Organism: Schizosaccharomyces pombe
Source: Gene Ontology annotations
Aspect: biological process
Evidence codes: IBA biological aspect of ancestor; IEA electronic annotation; IGI genetic interaction; IMP mutant phenotype; ISS sequence or structural similarity

Genes annotated directly (6):
- cbr1 (cytochrome b5 reductase): involved in, ISS
- dph3 (diphthamide biosynthesis protein Dph3): involved in, ISS
- elp1 (elongator subunit Iki3): involved in, IGI with SPOM_SPATRNALYS.02 PMID:22768388; IBA
- elp3 (elongator complex histone acetyltransferase subunit Elp3): involved in, IMP PMID:22768388; IBA; IEA
- elp4 (elongator complex subunit Elp4): involved in, IGI with SPOM_SPATRNALYS.02 PMID:22768388
- elp6 (elongator complex subunit Elp6): involved in, IGI with SPOM_SPATRNALYS.02 PMID:22768388

GO term: tRNA wobble base 5-methoxycarbonylmethyl-2-thiouridinylation
The process whereby a wobble base uridine residue in a tRNA is modified to 5-methoxycarbonylmethyl-2-thiouridine.
Identifier: GO:0002926
Synonyms: mcm5 modification; mcm5s2U34 biosynthesis; tRNA wobble base 5-methoxycarbonylmethyl-2-thiouridine biosynthesis
Parent terms: is a tRNA wobble uridine modification
